GO term: protein histidyl modification to diphthamide
Species: Drosophila melanogaster
Database: Gene Ontology annotations
Description: The modification of peptidyl-histidine to 2'-(3-carboxamido-3-(trimethylammonio)propyl)-L-histidine, known as diphthamide, found in translation elongation factor EF-2. The process occurs in eukaryotes and archaea but not eubacteria.
Identifier: GO:0017183
Synonyms: peptidyl-diphthamide anabolism from peptidyl-histidine; peptidyl-diphthamide biosynthetic process from peptidyl-histidine; peptidyl-diphthamide formation from peptidyl-histidine; peptidyl-diphthamide synthesis from peptidyl-histidine
Parent terms: is a protein modification process
Aspect: biological process
Evidence codes: IBA biological aspect of ancestor; IEA electronic annotation; ISS sequence or structural similarity; NAS non-traceable author statement

Genes annotated directly (7):
- CG1578 (uncharacterized protein): involved in, ISS; IBA; IEA
- CG3184 (uncharacterized protein): involved in, ISS; IBA
- Dph1 (Diphthamide biosynthesis 1): involved in, NAS PMID:30877278; IEA; ISS; IBA
- Dph2 (Diphthamide biosynthesis 2): involved in, NAS PMID:30877278; IEA; ISS; IBA
- Dph3 (Diphthamide biosynthesis 3): involved in, IEA; ISS; IBA
- Dph4 (Diphthamide biosynthesis 4): involved in, IBA
- Dph5 (Diphthamide methyltransferase): involved in, IEA; ISS

Complexes and other annotated entities (1):
- 2-(3-amino-3-carboxypropyl)histidine synthase complex: involved in, NAS PMID:30877278
